Organism: Homo sapiens
Source: TFLink, small- and large-scale evidence

Targets (1):
- MSLN (mesothelin)

Transcription factor: NAB1 (NGFI-A binding protein 1)
